Organism: Danio rerio
Source: Gene Ontology annotations
Aspect: biological process
Evidence codes: IBA biological aspect of ancestor

Genes annotated directly (3):
- atp6v1h (ATPase H+ transporting V1 subunit H): involved in, IBA
- clcn3 (Cl-/H+ antiporter 3): involved in, IBA
- atp6v1g1 (ATPase H+ transporting V1 subunit G1): involved in, IBA

GO term: synaptic vesicle lumen acidification
The acidification of the synaptic vesicle lumen via transport of protons into the vesicle. The resulting electrochemical gradient powers neurotransmitter loading.
Identifier: GO:0097401
Synonyms: synaptic vesicle lumen pH reduction; synaptic vesicle proton loading
Parent terms: is a establishment of localization in cell; is a neuron cellular homeostasis; is a proton transmembrane transport; part of synaptic vesicle maturation; part of synaptic vesicle cycle
